# prostate gland epithelium

Organism: Mus musculus
Source: TISSUES (Jensen lab), knowledge channel; confidence from 1 to 5
Aspect: BrendaTissueOBO

Normal prostatic epithelium is composed of basal and luminal cells.

Genes annotated directly: confidence 4, UniProtKB-RC (5):
- Defb50 (defensin beta 50)
- Fzd1 (frizzled class receptor 1)
- Klk11 (kallikrein related-peptidase 11)
- Nkx3-1 (NK3 homeobox 1)
- Sbp (spermine binding protein)

Identifier: BTO:0002397
Parent terms: is a epithelium; part of prostate gland
